Organism: Homo sapiens
Source: miEAA, miRBase Seed family mature

microRNAs (1):
hsa-miR-6872-3p

microRNA set: CCAUGCC
